# Alveolar Bone Loss

Organism: Homo sapiens
Source: Rat Genome Database disease ontology annotations
Evidence codes: EXP inferred from experiment; ISO sequence orthology

Resorption or wasting of the tooth-supporting bone (ALVEOLAR PROCESS) in the MAXILLA or MANDIBLE.

Genes annotated directly (23):
- ACE2 (angiotensin converting enzyme 2): treatment, ISO PMID:33364953
- ACP5 (acid phosphatase 5, tartrate resistant): treatment, ISO PMID:33364953
- AGTR1 (angiotensin II receptor type 1): treatment, ISO PMID:33364953
- AGTR2 (angiotensin II receptor type 2): treatment, ISO PMID:33364953
- ALPL (alkaline phosphatase, biomineralization associated): EXP from CTD PMID:20630305 | treatment, ISO PMID:33364953
- CCR2 (C-C motif chemokine receptor 2): ISO PMID:21241302
- CTSK (cathepsin K): treatment, ISO PMID:33364953
- CXCL1 (C-X-C motif chemokine ligand 1): treatment, ISO PMID:33364953
- IL10 (interleukin 10): treatment, ISO PMID:26270535; ISO PMID:33364953
- IL1B (interleukin 1 beta): treatment, ISO PMID:33364953
- IL6 (interleukin 6): treatment, ISO PMID:33364953
- ITGAV (integrin subunit alpha V): treatment, ISO PMID:33364953
- MAS1 (MAS1 proto-oncogene, G protein-coupled receptor): treatment, ISO PMID:33364953
- MMP2 (matrix metallopeptidase 2): treatment, ISO PMID:33364953
- MMP9 (matrix metallopeptidase 9): treatment, ISO PMID:33364953
- OSCAR (osteoclast associated Ig-like receptor): treatment, ISO PMID:33364953
- PARP1 (poly(ADP-ribose) polymerase 1): ISO PMID:14630900
- PPARG (peroxisome proliferator activated receptor gamma): treatment, ISO PMID:33364953
- TNF (tumor necrosis factor): treatment, ISO PMID:26270535; ISO PMID:33364953
- TNFRSF11A (TNF receptor superfamily member 11a): treatment, ISO PMID:33364953
- TNFRSF11B (TNF receptor superfamily member 11b): treatment, ISO PMID:33364953
- TNFSF11 (TNF superfamily member 11): EXP from CTD PMID:19249596 | treatment, ISO PMID:33364953
- VTN (vitronectin): treatment, ISO PMID:33364953

Identifier: DOID:9000927
Synonyms: Alveolar Bone Atrophies; Alveolar Bone Atrophy; Alveolar Bone Losses; Alveolar Process Atrophies; Alveolar Process Atrophy; Alveolar Resorption
Parent terms: is a bone resorption disease; is a Periodontal Atrophy
